Organism: Candida albicans SC5314
Source: Gene Ontology annotations
Aspect: molecular function
Evidence codes: IBA biological aspect of ancestor

Genes annotated directly (1):
- CAALFM_CR03740CA: enables, IBA

GO term: riboflavin kinase activity
Catalysis of the reaction: ATP + riboflavin = ADP + FMN + 2 H+.
Identifier: GO:0008531
Parent terms: is a kinase activity; is a phosphotransferase activity, alcohol group as acceptor
